microRNA set: hyaluronan synthase activity (GO:0050501)
Species: Homo sapiens
Database: miEAA, GO Annotations indirect mature

microRNAs (89):
- hsa-miR-519d-3p
- hsa-miR-6511b-5p
- hsa-miR-6875-3p
- hsa-miR-627-3p
- hsa-miR-1224-3p
- hsa-miR-302c-3p
- hsa-miR-548aj-3p
- hsa-miR-6790-3p
- hsa-miR-548x-3p
- hsa-miR-488-3p
- hsa-miR-520h
- hsa-miR-221-5p
- hsa-miR-519a-3p
- hsa-miR-106a-5p
- hsa-miR-6744-3p
- hsa-miR-520b-3p
- hsa-miR-4698
- hsa-miR-500a-5p
- hsa-miR-106b-5p
- hsa-miR-520c-3p
- hsa-miR-188-3p
- hsa-miR-548ae-3p
- hsa-miR-4659a-3p
- hsa-miR-1245a
- hsa-miR-192-5p
- hsa-miR-548ah-3p
- hsa-miR-5589-5p
- hsa-miR-4659b-3p
- hsa-miR-302d-3p
- hsa-miR-215-5p
- hsa-miR-6878-3p
- hsa-miR-8063
- hsa-miR-302b-3p
- hsa-miR-8079
- hsa-miR-3133
- hsa-miR-4731-5p
- hsa-miR-4511
- hsa-miR-93-5p
- hsa-miR-302e
- hsa-miR-302a-3p
- hsa-miR-1234-3p
- hsa-miR-6811-5p
- hsa-miR-526b-3p
- hsa-miR-373-3p
- hsa-let-7a-5p
- hsa-miR-20a-5p
- hsa-miR-372-5p
- hsa-miR-520g-3p
- hsa-miR-26b-5p
- hsa-miR-202-3p
- hsa-miR-3176
- hsa-miR-501-5p
- hsa-miR-371a-5p
- hsa-miR-7107-5p
- hsa-miR-520e-3p
- hsa-miR-5003-3p
- hsa-miR-519c-3p
- hsa-miR-6778-3p
- hsa-miR-548am-3p
- hsa-miR-502-5p
- hsa-miR-5582-3p
- hsa-miR-372-3p
- hsa-miR-186-3p
- hsa-miR-8073
- hsa-miR-519b-3p
- hsa-miR-17-5p
- hsa-miR-512-3p
- hsa-miR-20b-5p
- hsa-miR-25-3p
- hsa-miR-3922-3p
- hsa-miR-5581-3p
- hsa-miR-532-3p
- hsa-miR-3163
- hsa-miR-6821-3p
- hsa-miR-204-5p
- hsa-miR-6513-3p
- hsa-miR-2114-3p
- hsa-miR-4757-5p
- hsa-miR-548j-3p
- hsa-miR-4668-3p
- hsa-miR-548aq-3p
- hsa-miR-143-5p
- hsa-miR-514a-3p
- hsa-miR-520a-3p
- hsa-miR-514b-3p
- hsa-miR-378a-5p
- hsa-miR-150-5p
- hsa-miR-520d-3p
- hsa-miR-640
